# PMC2935989__F2

Organism: Homo sapiens
Source: Harmonizome dataset PFOCR Pathway Figure Associations 2024
Set type: pathway
Association: protein-pathway associations extracted from figures in published literature
Measurement: association by literature curation

GRK2 interactome involved in cell migration (Pathway Figure Optical Character Recognition, )

Genes (22):
- AKT1 (AKT serine/threonine kinase 1)
- APC (APC regulator of Wnt signaling pathway)
- CCR4 (C-C motif chemokine receptor 4)
- CCR5 (C-C motif chemokine receptor 5)
- CXCR4 (C-X-C motif chemokine receptor 4)
- GIT1 (GIT ArfGAP 1)
- GRB2 (growth factor receptor bound protein 2)
- GRK2 (G protein-coupled receptor kinase 2)
- IRS1 (insulin receptor substrate 1)
- KCNJ3 (potassium inwardly rectifying channel subfamily J member 3)
- MDM2 (MDM2 proto-oncogene)
- PAWR (pro-apoptotic WT1 regulator)
- RALA (RAS like proto-oncogene A)
- RGS2 (regulator of G protein signaling 2)
- RGS4 (regulator of G protein signaling 4)
- SMAD2 (SMAD family member 2)
- SMAD3 (SMAD family member 3)
- SRC (SRC proto-oncogene, non-receptor tyrosine kinase)
- TLR2 (toll like receptor 2)
- TLR3 (toll like receptor 3)
- TLR4 (toll like receptor 4)
- TLR7 (toll like receptor 7)

Study: PMC2935989
Link: https://pfocr.wikipathways.org/figures/PMC2935989__F2.html
